Transcription factor: AT2G03500 (part 1 of 4)
Species: Arabidopsis thaliana
Database: AGRIS AtRegNet

DAP-seq targets, PMID 27203113 (9669):
2-Cys Prx B, 5PTASE11, A/N-InvA, A/N-InvB, A/N-InvC, A/N-InvF, AAC2, AAE15, AAH, AAO2, AAP1, AAP2, AAP4, AAP5, AAP6, AAP8, AAPT2, AARE, AAS, AAT1, ABA3, ABA4, ABC4, ABCA12, ABCA3,
ABCA4, ABCA5, ABCA7, ABCA9, ABCB1, ABCB17, ABCB19, ABCB26, ABCB5, ABCB6, ABCB7, ABCC10, ABCC11, ABCC12, ABCC13, ABCC14, ABCC15, ABCC3, ABCC4, ABCC5, ABCC8, ABCE2, ABCF1, ABCF4, ABCG1,
ABCG12, ABCG14, ABCG20, ABCG21, ABCG22, ABCG26, ABCG28, ABCG33, ABCG34, ABCG35, ABCG4, ABCG40, ABCG42, ABCG43, ABCG6, ABCG8, ABCG9, ABCI10, ABCI11, ABCI14, ABCI17, ABCI21, ABCI7, ABF2, ABI2,
ABIL3, ABS2, ACA.l, ACA1, ACA11, ACA2, ACA8, ACAT2, ACBP4, ACBP5, ACD2, ACD6, ACHT2, ACHT3, ACI1, ACL, ACL5, ACLB-1, ACO2, ACO3, ACR1, ACR10, ACR3, ACR4, ACR9,
ACS10, ACS11, ACS2, ACS5, ACS6, ACS7, ACS8, ACT1, ACT2, ACT3, ACT8, ACX3, ADC1, ADC2, ADF3, ADF4, ADF9, ADH1, ADK2, ADS1, ADS4, AE7, AFO, AFP1, AFP2,
AFR, AG, AGAL2, AGC2-1, AGD1, AGD11, AGD15, AGD4, AGD5, AGD6, AGL103, AGL105, AGL12, AGL19, AGL23, AGL24, AGL29, AGL30, AGL31, AGL33, AGL39, AGL41, AGL42, AGL56, AGL71,
AGL79, AGL80, AGL86, AGL90, AGL92, AGL93, AGL96, AGL97, AGO1, AGO10, AGO5, AGO9, AGP16, AGP18, AGP19, AGP22, AGP9, AGT2, AGT3, AHA10, AHL20, AHP1, AHP2, AHP3, AHP5,
AIF1, AIG2, AIG2L, AIL5, AIP2, AIR3, AIRP2, AKINBETA1, AKR2B, AKR4C10, AL2, ALA1, ALA3, AlaAT1, ALB4, ALDH10A9, ALDH11A3, ALDH2B4, ALDH2C4, ALDH3H1, ALDH5F1, ALDH6B2, ALE1, ALE2, ALF4,
ALG10, ALKBH2, ALMT12, ALMT6, ALN, ALP, ALPHA-SNAP2, ALY1, ALY3, AMP1, AMT1;2, AMT1;4, AMT1;5, AMT2, AMY1, AN3, ANAC026, ANAC087, ANL2, ANNAT1, ANNAT3, ANT, ANT1, ANX2, AO1,
AOP1, AOS, AOX1A, AOX1D, AP4.3A, APC2, APC7, APEM9, APG1, APG12B, APG2, APG5, APG8A, APK, APK4, APL, APL1, APR1, APR2, APR3, APRL7, APRR2, APRR6, APS1, APS2,
APS4, APT4, APT5, APX2, APY2, AR192, AR781, ARA-2, ARA12, ARA4, ARA6, ARAB-1, ARASP, ARC5, ARCK1, AREB3, ARF1, ARF10, ARF11, ARF16, ARF17, ARF20, ARF23, ARF3, ARF4,
ARF6, ARF8, ARF9, ARFA1F, ARFB1A, ARFB1B, ARFC1, ARI1, ARI13, ARI4, ARI5, ARI6, ARL, ARO2, ARO3, ARO4, ARP, ARP4, ARP6, ARP8, ARPC3, ARPN, ARR3, ARR4, ArRABA1h,
ARV2, ASA1, ASHH4, ASIL1, ASL5, ASN1, ASN3, ASP3, ASP5, ASPGA1, ASPGB1, AST91, ASY2, ASY3, AT-HF, AT-HSFA5, AT-IE, AT1G01073, AT1G01115, AT1G01130, AT1G01150, AT1G01305, AT1G01400, AT1G01450, AT1G01540,
AT1G01670, AT1G01760, AT1G01890, AT1G01920, AT1G02040, AT1G02070, AT1G02210, AT1G02260, AT1G02290, AT1G02350, AT1G02370, AT1G02380, AT1G02391, AT1G02460, AT1G02540, AT1G02650, AT1G02660, AT1G02760, AT1G02870, AT1G02890, AT1G02990, AT1G03010, AT1G03022, AT1G03050, AT1G03070,
AT1G03200, AT1G03250, AT1G03270, AT1G03320, AT1G03350, AT1G03390, AT1G03440, AT1G03515, AT1G03520, AT1G03730, AT1G03760, AT1G04000, AT1G04030, AT1G04090, AT1G04210, AT1G04290, AT1G04300, AT1G04320, AT1G04340, AT1G04390, AT1G04425, AT1G04445, AT1G04500, AT1G04800, AT1G04850,
AT1G04890, AT1G04910, AT1G04990, AT1G05080, AT1G05170, AT1G05220, AT1G05310, AT1G05350, AT1G05370, AT1G05380, AT1G05410, AT1G05510, AT1G05520, AT1G05577, AT1G05640, AT1G05870, AT1G05894, AT1G05950, AT1G05960, AT1G05990, AT1G06100, AT1G06148, AT1G06149, AT1G06240, AT1G06250,
AT1G06360, AT1G06500, AT1G06510, AT1G06580, AT1G06610, AT1G06645, AT1G06650, AT1G06710, AT1G06760, AT1G06830, AT1G06980, AT1G06990, AT1G07080, AT1G07270, AT1G07485, AT1G07520, AT1G07550, AT1G07705, AT1G07710, AT1G07728, AT1G07750, AT1G07930, AT1G07940, AT1G08005, AT1G08040,
AT1G08125, AT1G08165, AT1G08180, AT1G08210, AT1G08230, AT1G08280, AT1G08310, AT1G08315, AT1G08440, AT1G08530, AT1G08580, AT1G08590, AT1G08592, AT1G08735, AT1G08760, AT1G08800, AT1G08910, AT1G09010, AT1G09060, AT1G09157, AT1G09160, AT1G09170, AT1G09190, AT1G09200, AT1G09220,
AT1G09245, AT1G09260, AT1G09280, AT1G09370, AT1G09390, AT1G09400, AT1G09440, AT1G09550, AT1G09620, AT1G09640, AT1G09680, AT1G09710, AT1G09800, AT1G09880, AT1G09910, AT1G09980, AT1G10000, AT1G10020, AT1G10050, AT1G10110, AT1G10140, AT1G10190, AT1G10310, AT1G10320, AT1G10340,
AT1G10400, AT1G10410, AT1G10530, AT1G10580, AT1G10588, AT1G10610, AT1G10640, AT1G10660, AT1G10690, AT1G10720, AT1G10780, AT1G10865, AT1G10900, AT1G11020, AT1G11060, AT1G11110, AT1G11112, AT1G11160, AT1G11170, AT1G11330, AT1G11340, AT1G11360, AT1G11440, AT1G11480, AT1G11490,
AT1G11560, AT1G11592, AT1G11670, AT1G11690, AT1G11700, AT1G11710, AT1G11800, AT1G11810, AT1G11860, AT1G11880, AT1G11930, AT1G11940, AT1G12020, AT1G12030, AT1G12120, AT1G12290, AT1G12310, AT1G12330, AT1G12423, AT1G12450, AT1G12460, AT1G12470, AT1G12490, AT1G12570, AT1G12590,
AT1G12630, AT1G12660, AT1G12672, AT1G12805, AT1G12810, AT1G12855, AT1G12930, AT1G12938, AT1G13000, AT1G13130, AT1G13190, AT1G13195, AT1G13200, AT1G13310, AT1G13360, AT1G13380, AT1G13390, AT1G13570, AT1G13630, AT1G13650, AT1G13670, AT1G13730, AT1G13750, AT1G13755, AT1G13810,
AT1G13850, AT1G13920, AT1G13940, AT1G13970, AT1G14020, AT1G14040, AT1G14060, AT1G14210, AT1G14315, AT1G14330, AT1G14390, AT1G14430, AT1G14450, AT1G14480, AT1G14500, AT1G14518, AT1G14550, AT1G14590, AT1G14600, AT1G14640, AT1G14686, AT1G14688, AT1G14710, AT1G14730, AT1G14910,
AT1G14930, AT1G14960, AT1G15002, AT1G15030, AT1G15060, AT1G15120, AT1G15140, AT1G15200, AT1G15240, AT1G15250, AT1G15280, AT1G15370, AT1G15385, AT1G15410, AT1G15450, AT1G15480, AT1G15560, AT1G15680, AT1G15740, AT1G15772, AT1G15870, AT1G15900, AT1G15920, AT1G16000, AT1G16100,
AT1G16250, AT1G16310, AT1G16430, AT1G16445, AT1G16500, AT1G16550, AT1G16560, AT1G16660, AT1G16680, AT1G16740, AT1G16760, AT1G16790, AT1G16800, AT1G16870, AT1G16930, AT1G16960, AT1G17080, AT1G17130, AT1G17147, AT1G17160, AT1G17230, AT1G17270, AT1G17277, AT1G17300, AT1G17310,
AT1G17345, AT1G17350, AT1G17390, AT1G17400, AT1G17430, AT1G17500, AT1G17520, AT1G17790, AT1G17830, AT1G17850, AT1G17970, AT1G18130, AT1G18160, AT1G18170, AT1G18230, AT1G18265, AT1G18290, AT1G18420, AT1G18470, AT1G18550, AT1G18660, AT1G18720, AT1G18760, AT1G18770, AT1G18773,
AT1G18900, AT1G18910, AT1G18950, AT1G18980, AT1G19000, AT1G19170, AT1G19200, AT1G19210, AT1G19230, AT1G19373, AT1G19400, AT1G19410, AT1G19420, AT1G19450, AT1G19460, AT1G19480, AT1G19560, AT1G19600, AT1G19620, AT1G19660, AT1G19680, AT1G19715, AT1G19740, AT1G19750, AT1G19830,
AT1G19835, AT1G19840, AT1G19860, AT1G19900, AT1G19930, AT1G20110, AT1G20230, AT1G20380, AT1G20400, AT1G20460, AT1G20490, AT1G20540, AT1G20550, AT1G20570, AT1G20600, AT1G20640, AT1G20670, AT1G20680, AT1G20735, AT1G20770, AT1G20790, AT1G20795, AT1G20800, AT1G20810, AT1G20823,
AT1G20920, AT1G20940, AT1G20970, AT1G21000, AT1G21010, AT1G21065, AT1G21140, AT1G21150, AT1G21220, AT1G21286, AT1G21320, AT1G21323, AT1G21340, AT1G21370, AT1G21380, AT1G21475, AT1G21510, AT1G21525, AT1G21560, AT1G21580, AT1G21651, AT1G21660, AT1G21738, AT1G21740, AT1G21835,
AT1G21928, AT1G21945, AT1G22010, AT1G22040, AT1G22100, AT1G22160, AT1G22170, AT1G22190, AT1G22200, AT1G22290, AT1G22410, AT1G22440, AT1G22460, AT1G22540, AT1G22600, AT1G22610, AT1G22670, AT1G22800, AT1G22860, AT1G22870, AT1G22910, AT1G23050, AT1G23052, AT1G23074, AT1G23110,
AT1G23140, AT1G23149, AT1G23150, AT1G23160, AT1G23201, AT1G23250, AT1G23280, AT1G23390, AT1G23460, AT1G23590, AT1G23610, AT1G23650, AT1G23660, AT1G23670, AT1G23690, AT1G23724, AT1G23770, AT1G23780, AT1G23810, AT1G23940, AT1G23960, AT1G24030, AT1G24068, AT1G24130, AT1G24267,
AT1G24290, AT1G24300, AT1G24330, AT1G24360, AT1G24420, AT1G24440, AT1G24510, AT1G24530, AT1G24570, AT1G24640, AT1G24650, AT1G24792, AT1G25300, AT1G25360, AT1G25370, AT1G25390, AT1G25460, AT1G25480, AT1G25530, AT1G25550, AT1G25570, AT1G26100, AT1G26130, AT1G26140, AT1G26160,
AT1G26200, AT1G26270, AT1G26320, AT1G26330, AT1G26350, AT1G26390, AT1G26400, AT1G26580, AT1G26620, AT1G26640, AT1G26680, AT1G26730, AT1G26773, AT1G26880, AT1G26921, AT1G26970, AT1G27000, AT1G27070, AT1G27090, AT1G27110, AT1G27200, AT1G27210, AT1G27330, AT1G27420, AT1G27430,
AT1G27470, AT1G27550, AT1G27595, AT1G27660, AT1G27700, AT1G27750, AT1G27752, AT1G27860, AT1G27890, AT1G27900, AT1G28060, AT1G28080, AT1G28090, AT1G28135, AT1G28140, AT1G28180, AT1G28240, AT1G28260, AT1G28281, AT1G28350, AT1G28540, AT1G28570, AT1G28591, AT1G28620, AT1G28630,
AT1G28640, AT1G28720, AT1G28750, AT1G28770, AT1G29000, AT1G29041, AT1G29140, AT1G29160, AT1G29179, AT1G29180, AT1G29200, AT1G29240, AT1G29270, AT1G29290, AT1G29360, AT1G29465, AT1G29540, AT1G29550, AT1G29570, AT1G29640, AT1G29660, AT1G29700, AT1G29715, AT1G29720, AT1G29800,
AT1G29830, AT1G29870, AT1G30016, AT1G30020, AT1G30070, AT1G30080, AT1G30090, AT1G30130, AT1G30150, AT1G30160, AT1G30200, AT1G30250, AT1G30300, AT1G30320, AT1G30340, AT1G30455, AT1G30470, AT1G30475, AT1G30540, AT1G30550, AT1G30580, AT1G30590, AT1G30600, AT1G30630, AT1G30640,
AT1G30690, AT1G30700, AT1G30760, AT1G30800, AT1G30830, AT1G30860, AT1G30880, AT1G30890, AT1G30920, AT1G30945, AT1G30960, AT1G31040, AT1G31072, AT1G31130, AT1G31175, AT1G31300, AT1G31310, AT1G31319, AT1G31440, AT1G31450, AT1G31490, AT1G31510, AT1G31530, AT1G31540, AT1G31550,
AT1G31670, AT1G31710, AT1G31772, AT1G31790, AT1G31910, AT1G31920, AT1G31935, AT1G31940, AT1G31950, AT1G31983, AT1G31990, AT1G32020, AT1G32040, AT1G32172, AT1G32190, AT1G32250, AT1G32260, AT1G32280, AT1G32360, AT1G32375, AT1G32390, AT1G32410, AT1G32460, AT1G32530, AT1G32580,
AT1G32680, AT1G32700, AT1G32730, AT1G32763, AT1G32810, AT1G32860, AT1G32970, AT1G32980, AT1G33010, AT1G33050, AT1G33080, AT1G33102, AT1G33110, AT1G33120, AT1G33130, AT1G33290, AT1G33370, AT1G33415, AT1G33440, AT1G33500, AT1G33530, AT1G33590, AT1G33670, AT1G33680, AT1G33700,
AT1G33709, AT1G33740, AT1G33770, AT1G33780, AT1G33810, AT1G33835, AT1G33860, AT1G33880, AT1G33910, AT1G34040, AT1G34041, AT1G34042, AT1G34046, AT1G34047, AT1G34050, AT1G34060, AT1G34070, AT1G34100, AT1G34110, AT1G34160, AT1G34200, AT1G34230, AT1G34250, AT1G34270, AT1G34350,
AT1G34380, AT1G34405, AT1G34480, AT1G34520, AT1G34545, AT1G34570, AT1G34640, AT1G34750, AT1G34770, AT1G34792, AT1G35060, AT1G35120, AT1G35170, AT1G35181, AT1G35183, AT1G35320, AT1G35330, AT1G35333, AT1G35340, AT1G35370, AT1G35420, AT1G35435, AT1G35461, AT1G35510, AT1G35513,
AT1G35535, AT1G35537, AT1G35610, AT1G35612, AT1G35617, AT1G35640, AT1G35663, AT1G35740, AT1G35780, AT1G35790, AT1G35820, AT1G35830, AT1G35890, AT1G35920, AT1G35970, AT1G35980, AT1G35990, AT1G36050, AT1G36060, AT1G36070, AT1G36078, AT1G36095, AT1G36100, AT1G36105, AT1G36130,
AT1G36140, AT1G36185, AT1G36190, AT1G36200, AT1G36210, AT1G36270, AT1G36272, AT1G36280, AT1G36290, AT1G36320, AT1G36330, AT1G36380, AT1G36406, AT1G36450, AT1G36490, AT1G36495, AT1G36510, AT1G36620, AT1G36622, AT1G36630, AT1G36730, AT1G36732, AT1G36920, AT1G36927, AT1G36970,
AT1G36975, AT1G37020, AT1G37035, AT1G37036, AT1G37090, AT1G37110, AT1G37113, AT1G37210, AT1G38065, AT1G38140, AT1G39270, AT1G40076, AT1G41840, AT1G41855, AT1G41870, AT1G41875, AT1G41880, AT1G42090, AT1G42120, AT1G42180, AT1G42190, AT1G42250, AT1G42350, AT1G42400, AT1G42420,
AT1G42430, AT1G42460, AT1G42480, AT1G42490, AT1G42525, AT1G42530, AT1G42610, AT1G42698, AT1G42852, AT1G42960, AT1G42980, AT1G43005, AT1G43020, AT1G43030, AT1G43060, AT1G43120, AT1G43145, AT1G43150, AT1G43270, AT1G43320, AT1G43387, AT1G43415, AT1G43600, AT1G43630, AT1G43725,
AT1G43763, AT1G43770, AT1G43775, AT1G43781, AT1G43820, AT1G43883, AT1G43886, AT1G43900, AT1G43930, AT1G43997, AT1G44010, AT1G44020, AT1G44030, AT1G44080, AT1G44140, AT1G44160, AT1G44542, AT1G44740, AT1G44790, AT1G44830, AT1G44835, AT1G44840, AT1G44875, AT1G45010, AT1G45120,
AT1G45160, AT1G45165, AT1G45230, AT1G45231, AT1G45238, AT1G45243, AT1G45246, AT1G45248, AT1G45545, AT1G46192, AT1G46984, AT1G47310, AT1G47320, AT1G47330, AT1G47380, AT1G47578, AT1G47650, AT1G47655, AT1G47765, AT1G47780, AT1G47786, AT1G47860, AT1G47900, AT1G47910, AT1G47946,
AT1G48040, AT1G48080, AT1G48230, AT1G48268, AT1G48280, AT1G48530, AT1G48550, AT1G48570, AT1G48580, AT1G48590, AT1G48625, AT1G48650, AT1G48660, AT1G48730, AT1G48740, AT1G48750, AT1G48780, AT1G48830, AT1G48860, AT1G48870, AT1G48980, AT1G48990, AT1G49015, AT1G49100, AT1G49180,
AT1G49210, AT1G49220, AT1G49230, AT1G49260, AT1G49350, AT1G49360, AT1G49450, AT1G49460, AT1G49475, AT1G49500, AT1G49560, AT1G49610, AT1G49700, AT1G49790, AT1G49900, AT1G49940, AT1G49990, AT1G50100, AT1G50110, AT1G50140, AT1G50180, AT1G50190, AT1G50410, AT1G50450, AT1G50570,
AT1G50630, AT1G50670, AT1G50720, AT1G50730, AT1G50732, AT1G50830, AT1G50880, AT1G50970, AT1G51020, AT1G51090, AT1G51130, AT1G51172, AT1G51290, AT1G51310, AT1G51340, AT1G51380, AT1G51400, AT1G51480, AT1G51550, AT1G51610, AT1G51730, AT1G51745, AT1G51750, AT1G51770, AT1G51790,
AT1G51820, AT1G51860, AT1G51970, AT1G51980, AT1G52070, AT1G52100, AT1G52120, AT1G52130, AT1G52191, AT1G52211, AT1G52310, AT1G52320, AT1G52325, AT1G52420, AT1G52430, AT1G52460, AT1G52470, AT1G52540, AT1G52565, AT1G52600, AT1G52630, AT1G52660, AT1G52700, AT1G52770, AT1G52780,
AT1G52870, AT1G53025, AT1G53030, AT1G53040, AT1G53050, AT1G53110, AT1G53163, AT1G53180, AT1G53190, AT1G53210, AT1G53290, AT1G53410, AT1G53440, AT1G53600, AT1G53610, AT1G53620, AT1G53660, AT1G53690, AT1G53815, AT1G53860, AT1G53930, AT1G54010, AT1G54020, AT1G54070, AT1G54120,
AT1G54200, AT1G54217, AT1G54280, AT1G54290, AT1G54320, AT1G54500, AT1G54530, AT1G54575, AT1G54590, AT1G54650, AT1G54660, AT1G54790, AT1G54850, AT1G54880, AT1G54923, AT1G54950, AT1G55000, AT1G55050, AT1G55152, AT1G55200, AT1G55230, AT1G55265, AT1G55270, AT1G55290, AT1G55340,
AT1G55360, AT1G55410, AT1G55440, AT1G55470, AT1G55535, AT1G55546, AT1G55550, AT1G55590, AT1G55630, AT1G55700, AT1G55750, AT1G55760, AT1G55770, AT1G55820, AT1G55830, AT1G55928, AT1G55930, AT1G56020, AT1G56080, AT1G56090, AT1G56120, AT1G56130, AT1G56233, AT1G56300, AT1G56320,
AT1G56345, AT1G56350, AT1G56380, AT1G56385, AT1G56400, AT1G56418, AT1G56520, AT1G56540, AT1G56620, AT1G56630, AT1G56640, AT1G56660, AT1G56680, AT1G57530, AT1G57570, AT1G57590, AT1G57670, AT1G57700, AT1G57710, AT1G57720, AT1G57760, AT1G57765, AT1G57770, AT1G57810, AT1G57830,
AT1G57906, AT1G58007, AT1G58025, AT1G58040, AT1G58055, AT1G58110, AT1G58225, AT1G58230, AT1G58235, AT1G58265, AT1G58280, AT1G58310, AT1G58420, AT1G58460, AT1G59453, AT1G59630, AT1G59710, AT1G59725, AT1G59740, AT1G59780, AT1G59833, AT1G59835, AT1G59850, AT1G59880, AT1G60010,
AT1G60060, AT1G60075, AT1G60130, AT1G60160, AT1G60180, AT1G60230, AT1G60320, AT1G60340, AT1G60370, AT1G60410, AT1G60480, AT1G60560, AT1G60680, AT1G60690, AT1G60750, AT1G60783, AT1G61030, AT1G61100, AT1G61150, AT1G61160, AT1G61200, AT1G61240, AT1G61255, AT1G61260, AT1G61320,
AT1G61353, AT1G61370, AT1G61410, AT1G61450, AT1G61620, AT1G61640, AT1G61665, AT1G61667, AT1G61670, AT1G61730, AT1G61740, AT1G61770, AT1G61780, AT1G61790, AT1G61850, AT1G61860, AT1G61890, AT1G61900, AT1G61930, AT1G61990, AT1G62000, AT1G62010, AT1G62020, AT1G62045, AT1G62055,
AT1G62240, AT1G62250, AT1G62270, AT1G62301, AT1G62310, AT1G62420, AT1G62510, AT1G62520, AT1G62863, AT1G62870, AT1G62920, AT1G62950, AT1G62975, AT1G63100, AT1G63205, AT1G63210, AT1G63230, AT1G63310, AT1G63350, AT1G63420, AT1G63430, AT1G63470, AT1G63490, AT1G63580, AT1G63610,
AT1G63660, AT1G63720, AT1G63730, AT1G63750, AT1G63770, AT1G63820, AT1G63860, AT1G63870, AT1G63880, AT1G64065, AT1G64100, AT1G64140, AT1G64142, AT1G64235, AT1G64270, AT1G64295, AT1G64300, AT1G64370, AT1G64385, AT1G64430, AT1G64450, AT1G64470, AT1G64530, AT1G64561, AT1G64590,
AT1G64620, AT1G64680, AT1G64820, AT1G64830, AT1G64870, AT1G65000, AT1G65020, AT1G65030, AT1G65090, AT1G65120, AT1G65130, AT1G65140, AT1G65160, AT1G65170, AT1G65180, AT1G65200, AT1G65230, AT1G65280, AT1G65295, AT1G65342, AT1G65481, AT1G65486, AT1G65510, AT1G65642, AT1G65690,
AT1G65720, AT1G65780, AT1G65850, AT1G65900, AT1G65950, AT1G65985, AT1G66020, AT1G66060, AT1G66070, AT1G66110, AT1G66130, AT1G66190, AT1G66210, AT1G66235, AT1G66245, AT1G66250, AT1G66260, AT1G66310, AT1G66475, AT1G66553, AT1G66760, AT1G66790, AT1G66800, AT1G66820, AT1G66890,
AT1G66900, AT1G66940, AT1G67020, AT1G67035, AT1G67050, AT1G67120, AT1G67130, AT1G67160, AT1G67238, AT1G67250, AT1G67270, AT1G67340, AT1G67350, AT1G67390, AT1G67430, AT1G67460, AT1G67570, AT1G67580, AT1G67600, AT1G67620, AT1G67626, AT1G67650, AT1G67780, AT1G67792, AT1G67880,
AT1G67890, AT1G67910, AT1G67920, AT1G67950, AT1G68030, AT1G68080, AT1G68160, AT1G68180, AT1G68220, AT1G68230, AT1G68250, AT1G68260, AT1G68330, AT1G68350, AT1G68380, AT1G68400, AT1G68470, AT1G68552, AT1G68570, AT1G68600, AT1G68620, AT1G68670, AT1G68680, AT1G68735, AT1G68770,
AT1G68780, AT1G68820, AT1G68920, AT1G68930, AT1G68980, AT1G69130, AT1G69160, AT1G69170, AT1G69210, AT1G69280, AT1G69330, AT1G69340, AT1G69350, AT1G69360, AT1G69450, AT1G69510, AT1G69523, AT1G69526, AT1G69570, AT1G69572, AT1G69580, AT1G69680, AT1G69730, AT1G69828, AT1G69950,
AT1G70000, AT1G70030, AT1G70080, AT1G70180, AT1G70200, AT1G70220, AT1G70360, AT1G70400, AT1G70505, AT1G70570, AT1G70581, AT1G70640, AT1G70680, AT1G70740, AT1G70750, AT1G70780, AT1G70782, AT1G70870, AT1G70900, AT1G70944, AT1G70960, AT1G71000, AT1G71015, AT1G71060, AT1G71140,
AT1G71360, AT1G71410, AT1G71450, AT1G71490, AT1G71520, AT1G71865, AT1G71866, AT1G71900, AT1G72080, AT1G72120, AT1G72140, AT1G72170, AT1G72190, AT1G72270, AT1G72390, AT1G72460, AT1G72480, AT1G72490, AT1G72500, AT1G72510, AT1G72530, AT1G72540, AT1G72550, AT1G72580, AT1G72590,
AT1G72620, AT1G72640, AT1G72660, AT1G72700, AT1G72740, AT1G72800, AT1G72810, AT1G72850, AT1G72870, AT1G72880, AT1G72890, AT1G72900, AT1G73120, AT1G73210, AT1G73325, AT1G73380, AT1G73430, AT1G73440, AT1G73450, AT1G73470, AT1G73480, AT1G73490, AT1G73580, AT1G73600, AT1G73660,
AT1G73710, AT1G73750, AT1G73760, AT1G73850, AT1G73950, AT1G74010, AT1G74140, AT1G74150, AT1G74250, AT1G74320, AT1G74330, AT1G74360, AT1G74490, AT1G74510, AT1G74640, AT1G74680, AT1G74730, AT1G74750, AT1G74790, AT1G74800, AT1G74840, AT1G74910, AT1G75000, AT1G75150, AT1G75180,
AT1G75210, AT1G75295, AT1G75360, AT1G75388, AT1G75400, AT1G75460, AT1G75510, AT1G75530, AT1G75590, AT1G75600, AT1G75610, AT1G75620, AT1G75640, AT1G75730, AT1G75760, AT1G75810, AT1G75900, AT1G75960, AT1G76010, AT1G76050, AT1G76110, AT1G76185, AT1G76240, AT1G76250, AT1G76280,
AT1G76290, AT1G76350, AT1G76360, AT1G76380, AT1G76440, AT1G76470, AT1G76480, AT1G76510, AT1G76520, AT1G76550, AT1G76570, AT1G76580, AT1G76600, AT1G76630, AT1G76640, AT1G76670, AT1G76740, AT1G76830, AT1G76840, AT1G76892, AT1G76920, AT1G76994, AT1G77020, AT1G77030, AT1G77090,
AT1G77145, AT1G77150, AT1G77190, AT1G77260, AT1G77270, AT1G77290, AT1G77500, AT1G77550, AT1G77570, AT1G77600, AT1G77620, AT1G77640, AT1G77655, AT1G77660, AT1G77682, AT1G77746, AT1G77750, AT1G77765, AT1G77910, AT1G77930, AT1G78020, AT1G78095, AT1G78150, AT1G78170, AT1G78230,
AT1G78280, AT1G78310, AT1G78420, AT1G78480, AT1G78720, AT1G78800, AT1G78830, AT1G78880, AT1G78882, AT1G78930, AT1G78990, AT1G78995, AT1G79060, AT1G79080, AT1G79100, AT1G79130, AT1G79190, AT1G79260, AT1G79520, AT1G79570, AT1G79640, AT1G79660, AT1G79740, AT1G79950, AT1G80120,
AT1G80130, AT1G80180, AT1G80230, AT1G80510, AT1G80520, AT1G80620, AT1G80630, AT1G80690, AT1G80720, AT1G80810, AT1G80831, AT1G80870, AT1G80880, AT1G80890, AT1G80960, AT2G01023, AT2G01070, AT2G01250, AT2G01260, AT2G01275, AT2G01440, AT2G01550, AT2G01560, AT2G01580, AT2G01610,
AT2G01680, AT2G01740, AT2G01800, AT2G01818, AT2G01820, AT2G01840, AT2G01900, AT2G01913, AT2G01920, AT2G01990, AT2G02050, AT2G02060, AT2G02110, AT2G02148, AT2G02290, AT2G02400, AT2G02520, AT2G02590, AT2G02780, AT2G02830, AT2G02835, AT2G02960, AT2G03010, AT2G03140, AT2G03180,
AT2G03200, AT2G03410, AT2G03420, AT2G03470, AT2G03490, AT2G03500, AT2G03505, AT2G03560, AT2G03630, AT2G03660, AT2G03750, AT2G03770, AT2G03810, AT2G03920, AT2G03930, AT2G03955, AT2G04066, AT2G04070, AT2G04120, AT2G04135, AT2G04150, AT2G04170, AT2G04200, AT2G04210, AT2G04235,
AT2G04250, AT2G04280, AT2G04300, AT2G04305, AT2G04360, AT2G04380, AT2G04440, AT2G04460, AT2G04470, AT2G04490, AT2G04540, AT2G04590, AT2G04610, AT2G04650, AT2G04690, AT2G04710, AT2G04750, AT2G04790, AT2G04925, AT2G04930, AT2G05050, AT2G05060, AT2G05082, AT2G05084, AT2G05087,
AT2G05090, AT2G05110, AT2G05140, AT2G05150, AT2G05220, AT2G05270, AT2G05320, AT2G05420, AT2G05500, AT2G05510, AT2G05518, AT2G05530, AT2G05600, AT2G05610, AT2G05647, AT2G05680, AT2G05690, AT2G05720, AT2G05730, AT2G05740, AT2G05760, AT2G05770, AT2G05780, AT2G05801, AT2G05812,
AT2G05845, AT2G05920, AT2G05935, AT2G05960, AT2G05985, AT2G06000, AT2G06045, AT2G06080, AT2G06095, AT2G06190, AT2G06220, AT2G06260, AT2G06280, AT2G06555, AT2G06560, AT2G06562, AT2G06830, AT2G06840, AT2G06845, AT2G06880, AT2G06910, AT2G06920, AT2G06922, AT2G06930, AT2G07000,
AT2G07042, AT2G07150, AT2G07160, AT2G07290, AT2G07310, AT2G07320, AT2G07362, AT2G07420, AT2G07460, AT2G07486, AT2G07530, AT2G07540, AT2G07550, AT2G07570, AT2G07590, AT2G07600, AT2G07630, AT2G07635, AT2G07660, AT2G07730, AT2G07742, AT2G07750, AT2G07760, AT2G07780, AT2G07788,
AT2G07811, AT2G09795, AT2G09820, AT2G09830, AT2G09994, AT2G10175, AT2G10200, AT2G10210, AT2G10230, AT2G10240, AT2G10253, AT2G10256, AT2G10270, AT2G10420, AT2G10450, AT2G10480, AT2G10520, AT2G10589, AT2G10605, AT2G10610, AT2G10760, AT2G10830, AT2G10921, AT2G10970, AT2G10980,
AT2G11010, AT2G11020, AT2G11140, AT2G11150, AT2G11165, AT2G11170, AT2G11180, AT2G11190, AT2G11220, AT2G11235, AT2G11271, AT2G11330, AT2G11400, AT2G11420, AT2G11460, AT2G11485, AT2G11600, AT2G11640, AT2G11820, AT2G11851, AT2G11880, AT2G11891, AT2G11930, AT2G12000, AT2G12083,
AT2G12160, AT2G12190, AT2G12385, AT2G12400, AT2G12407, AT2G12408, AT2G12410, AT2G12420, AT2G12440, AT2G12461, AT2G12470, AT2G12660, AT2G12720, AT2G12760, AT2G12780, AT2G12977, AT2G13060, AT2G13130, AT2G13160, AT2G13190, AT2G13272, AT2G13280, AT2G13335, AT2G13460, AT2G13463,
AT2G13470, AT2G13480, AT2G13490, AT2G13500, AT2G13510, AT2G13580, AT2G13710, AT2G13830, AT2G13840, AT2G13850, AT2G13851, AT2G13990, AT2G14070, AT2G14090, AT2G14200, AT2G14378, AT2G14420, AT2G14430, AT2G14520, AT2G14550, AT2G14590, AT2G14660, AT2G14690, AT2G14692, AT2G14770,
AT2G14793, AT2G14840, AT2G14860, AT2G14870, AT2G14880, AT2G14900, AT2G14930, AT2G14940, AT2G15000, AT2G15010, AT2G15100, AT2G15120, AT2G15250, AT2G15260, AT2G15280, AT2G15318, AT2G15327, AT2G15340, AT2G15345, AT2G15360, AT2G15410, AT2G15440, AT2G15450, AT2G15500, AT2G15560,
AT2G15580, AT2G15695, AT2G15710, AT2G15740, AT2G15750, AT2G15800, AT2G15830, AT2G15850, AT2G15870, AT2G15880, AT2G15900, AT2G16005, AT2G16010, AT2G16050, AT2G16080, AT2G16110, AT2G16200, AT2G16300, AT2G16420, AT2G16460, AT2G16510, AT2G16592, AT2G16594, AT2G16595, AT2G16660,
AT2G16680, AT2G16730, AT2G16860, AT2G16895, AT2G17020, AT2G17030, AT2G17043, AT2G17050, AT2G17060, AT2G17064, AT2G17110, AT2G17140, AT2G17150, AT2G17170, AT2G17190, AT2G17210, AT2G17280, AT2G17460, AT2G17490, AT2G17500, AT2G17540, AT2G17556, AT2G17590, AT2G17630, AT2G17650,
AT2G17660, AT2G17680, AT2G17695, AT2G17710, AT2G17845, AT2G17860, AT2G17930, AT2G17960, AT2G18090, AT2G18100, AT2G18140, AT2G18162, AT2G18240, AT2G18370, AT2G18480, AT2G18530, AT2G18590, AT2G18670, AT2G18860, AT2G18900, AT2G18910, AT2G18938, AT2G18980, AT2G19050, AT2G19080
